Organism: Canis lupus familiaris
Source: Gene Ontology annotations
Aspect: biological process
Evidence codes: IBA biological aspect of ancestor; IEA electronic annotation

Genes annotated directly (4):
- COG7 (component of oligomeric golgi complex 7): involved in, IBA
- SORL1 (sortilin related receptor 1): involved in, IBA; IEA
- VPS13A (vacuolar protein sorting 13 homolog A): involved in, IEA
- VPS13C (vacuolar protein sorting 13 homolog C): involved in, IEA

GO term: protein retention in Golgi apparatus
The retention of proteins within the Golgi apparatus. Golgi-localized carbohydrate-modifying enzymes have a short N-terminal domain that faces the cytosol, a single transmembrane alpha helix, and a large C-terminal domain that faces the Golgi lumen and that contains the catalytic site. How the membrane-spanning alpha helix in a Golgi enzyme causes its localization and prevents its movement to the plasma membrane is not known.
Identifier: GO:0045053
Synonyms: protein-Golgi retention; retention of protein in Golgi
Parent terms: is a maintenance of protein location in cell; part of protein localization to Golgi apparatus
